PBMC-L3-Hematopoietic Stem And Progenitor Cell
Homo sapiens, Enrichr library Azimuth 2023

Set type: marker genes of a cell type
Resource: https://azimuth.hubmapconsortium.org/

Genes (9):
AC084033.3 ANKRD28 EGFL7 FAM30A MYB PRSS57 SMIM24 SOX4 SPINK2
